Organism: Mus musculus
Source: Enrichr library miRTarBase 2017
Set type: experimentally supported targets of a microRNA
Resource: http://mirtarbase.mbc.nctu.edu.tw/

Genes (40):
- Ahdc1 (AT hook, DNA binding motif, containing 1)
- Ammecr1l (AMME chromosomal region gene 1-like)
- Amy2b (amylase 2b)
- Apbb2 (amyloid beta precursor protein binding family B member 2)
- Arhgef2 (Rho/Rac guanine nucleotide exchange factor 2)
- Atp2b1 (ATPase, Ca++ transporting, plasma membrane 1)
- B3galt1 (UDP-Gal:betaGlcNAc beta 1,3-galactosyltransferase, polypeptide 1)
- C17ORF75
- Ceacam20 (CEA cell adhesion molecule 20)
- Cln8 (CLN8 transmembrane ER and ERGIC protein)
- Ctdspl2 (CTD small phosphatase like 2)
- CXORF38
- Cyth1 (cytohesin 1)
- Gabrb2 (gamma-aminobutyric acid type A receptor subunit beta 2)
- Intu (inturned planar cell polarity protein)
- Kcnc3 (potassium voltage gated channel, Shaw-related subfamily, member 3)
- Lig4 (ligase IV, DNA, ATP-dependent)
- Lmna (lamin A)
- Map3k1 (mitogen-activated protein kinase kinase kinase 1)
- Mbnl1 (muscleblind like splicing regulator 1)
- Mfap1a (microfibrillar-associated protein 1A)
- Nfatc4 (nuclear factor of activated T cells, cytoplasmic, calcineurin dependent 4)
- Nol11 (nucleolar protein 11)
- Prf1 (perforin 1 (pore forming protein))
- Raph1 (Ras association (RalGDS/AF-6) and pleckstrin homology domains 1)
- Rbbp4 (retinoblastoma binding protein 4, chromatin remodeling factor)
- Rdh10 (retinol dehydrogenase 10 (all-trans))
- Rsph4a (radial spoke head 4 homolog A (Chlamydomonas))
- Rxfp3 (relaxin family peptide receptor 3)
- Slc22a15 (solute carrier family 22 (organic anion/cation transporter), member 15)
- Slc7a14 (solute carrier family 7 (cationic amino acid transporter, y+ system), member 14)
- Spag7 (sperm associated antigen 7)
- Tbx2 (T-box 2)
- Tenm2 (teneurin transmembrane protein 2)
- Terf2ip (telomeric repeat binding factor 2, interacting protein)
- Tfcp2l1 (transcription factor CP2-like 1)
- Tmem234 (transmembrane protein 234)
- Ubxn2b (UBX domain protein 2B)
- Utp23 (UTP23 small subunit processome component)
- Zfp641 (zinc finger protein 641)

Set: mmu-miR-686
